Phenotype: dilated basilar artery
Species: Mus musculus
Database: Mouse Genome Informatics, Mammalian Phenotype annotations of single-gene genotypes
Description: stretched or widened aperture of the luminal space of the unpaired artery that is formed by the union of the two vertebral arteries, runs forward within the skull just under the pons, divides into the two posterior cerebral arteries, and supplies the pons, cerebellum, posterior part of the cerebrum, and the inner ear
Identifier: MP:0013187
Synonyms: basilar artery dilation; dilated basilar arteries
Parent terms: is a dilated vasculature; is a abnormal basilar artery morphology

Genes whose perturbation gives this phenotype (1):
- Mrtfb (myocardin related transcription factor B): Mrtfb<tm1.1Msp>/Mrtfb<tm1.1Msp> PMID:22899851
